pharyngeal system development
Homo sapiens, Harmonizome dataset GO Biological Process Annotations 2025

The process whose specific outcome is the progression of the pharyngeal system over time, from its formation to the mature structure. The pharyngeal system is a transient embryonic complex that is specific to vertebrates. It comprises the pharyngeal arches, bulges of tissues of mesoderm and neural crest derivation through which pass nerves and pharyngeal arch arteries. The arches are separated internally by pharyngeal pouches, evaginations of foregut endoderm, and externally by pharyngeal clefts, invaginations of surface ectoderm. The development of the system ends when the stucture it contributes to are forming: the thymus, thyroid, parathyroids, maxilla, mandible, aortic arch, cardiac outflow tract, external and middle ear. (Gene Ontology, GO_0060037)

Link: http://amigo.geneontology.org/amigo/term/GO:0060037
Set type: biological process
Association: gene-biological process associations from curated gene annotations
Measurement: association by literature curation

Genes (19):
- BMP5 (bone morphogenetic protein 5)
- BMP4 (bone morphogenetic protein 4)
- NKX2-5 (NK2 homeobox 5)
- PTCH1 (patched 1)
- NKX2-6 (NK2 homeobox 6)
- TGFBR1 (transforming growth factor beta receptor 1)
- FOXI3 (forkhead box I3)
- BMPR2 (bone morphogenetic protein receptor type 2)
- TGFB2 (transforming growth factor beta 2)
- BMPR1A (bone morphogenetic protein receptor type 1A)
- ISL1 (ISL LIM homeobox 1)
- SIX4 (SIX homeobox 4)
- GATA3 (GATA binding protein 3)
- BMP7 (bone morphogenetic protein 7)
- FOLR2 (folate receptor beta)
- LOC102724023 (glutamine amidotransferase class 1 domain containing 3B)
- TBX2 (T-box transcription factor 2)
- NOG (noggin)
- TBX1 (T-box transcription factor 1)
